Organism: Homo sapiens
Source: Human Phenotype Ontology gene annotations

Genes with this phenotype in their diseases (12):
- POU3F4 (POU class 3 homeobox 4): Xq21 microdeletion syndrome (ORPHA:1435, frequent)
- SMO (smoothened, frizzled class receptor): Meningioma (ORPHA:2495, occasional)
- SMARCB1 (SWI/SNF related BAF chromatin remodeling complex subunit B1): Meningioma (ORPHA:2495, occasional)
- BAP1 (BRCA1 associated deubiquitinase 1): Meningioma (ORPHA:2495, occasional)
- PDGFB (platelet derived growth factor subunit B): Meningioma (ORPHA:2495, occasional)
- AKT1 (AKT serine/threonine kinase 1): Meningioma (ORPHA:2495, occasional)
- TRAF7 (TNF receptor associated factor 7): Meningioma (ORPHA:2495, occasional)
- NF2 (NF2, moesin-ezrin-radixin like (MERLIN) tumor suppressor): Meningioma (ORPHA:2495, occasional)
- SMARCE1 (SWI/SNF related BAF chromatin remodeling complex subunit E1): Meningioma (ORPHA:2495, occasional)
- PIK3CA (phosphatidylinositol-4,5-bisphosphate 3-kinase catalytic subunit alpha): Meningioma (ORPHA:2495, occasional)
- SUFU (SUFU negative regulator of hedgehog signaling): Meningioma (ORPHA:2495, occasional)
- TERT (telomerase reverse transcriptase): Meningioma (ORPHA:2495, occasional)

Further genes annotated to more specific terms (10):
C1QTNF5 COL25A1 DHX38 KIF21A LRP5 PHOX2A RPGRIP1 TUBA1A TUBB2B TUBB3

Phenotype: Visual acuity test abnormality
Identifier: HP:0030532
Parent terms: is a Reduced visual acuity
Child terms with annotated genes: Abnormal best corrected visual acuity test (7); Visual acuity light perception with projection (1); Visual acuity no light perception (2)
